Organism: Mus musculus
Source: miEAA, GO Annotations indirect mature

microRNAs (17):
- mmu-miR-183-5p
- mmu-miR-185-5p
- mmu-miR-1941-3p
- mmu-miR-200a-3p
- mmu-miR-203-5p
- mmu-miR-297a-5p
- mmu-miR-3059-5p
- mmu-miR-324-3p
- mmu-miR-344d-3p
- mmu-miR-344e-3p
- mmu-miR-369-3p
- mmu-miR-374b-5p
- mmu-miR-410-3p
- mmu-miR-434-3p
- mmu-miR-680
- mmu-miR-690
- mmu-miR-9-5p

microRNA set: canonical Wnt signaling pathway involved in mesenchymal stem cell differentiation (GO:0044338)
